Relations of Homo sapiens VCAM1 in MSigDB transcription factor motif sets, through Pathway Commons

VCAM1 has its expression controlled by ETS1; ETV4; GABPA; GABPB2; MAF; MSX1; NF1; RELA; SPZ1; STAT1.